# PMC5495034-supp Mcs.A001677 Supplemental Tables 1 3-5.docx-1-Up-regulated In Patient S Tumor

Organism: Homo sapiens
Source: Enrichr library Rummagene signatures
Set type: gene sets mined from supplementary tables of open-access papers
Resource: https://rummagene.com/

Labelled up (10):
- HYI (hydroxypyruvate isomerase (putative))
- REG1A (regenerating family member 1 alpha)
- CELA3A (chymotrypsin like elastase 3A)
- EMC6 (ER membrane protein complex subunit 6)
- CELA3B (chymotrypsin like elastase 3B)
- MIF (macrophage migration inhibitory factor)
- KCNQ2 (potassium voltage-gated channel subfamily Q member 2)
- REG1B (regenerating family member 1 beta)
- PNLIP (pancreatic lipase)
- NKX2-2 (NK2 homeobox 2)

Study: PMC5495034
